Transcription factor: ZNF823 (zinc finger protein 823)
Species: Homo sapiens
Database: ChEA3 tissue library, brain
Content: genes co-expressed with the factor in samples of this tissue

Co-expressed genes (300):
RP11-667M19.5, OR8C1P, BNIP3P30, TRBV30, GUSBP10, OR2A12, LUM, RP5-1046G13.2, RP11-592H6.3, MRGPRX2, RP11-72M10.7, CICP20, POM121L6P, TRAV26-1, GAPDHP22, RP4-816N1.8, RAB5CP2, SAGE1, AC010740.1, OLFM4, TCP11, RP11-350D23.4, HSP90AA1, RP11-90P5.1, SCUBE3,
RPSAP33, CCNJP2, AKAP13, HSP90AB1, ADGRE3, EIF4EP1, TPST2P1, RP11-16E23.4, RRN3P2, ZNF662, RP11-109N23.5, RP11-490K7.4, MIDEAS, CKS2, RNF11P2, RP11-10L12.2, PTBP2, RP5-1100E15.4, TEX55, MAPK1IP1L, ZNF860, CXCR2P1, TOB1, MMS22L, ZAR1L,
ZNF211, PPIAP32, H3-3B, SLCO4C1, RP1-228P16.7, THRSP, OR2J3, RP11-1017G21.3, TTK, DERL2, SPATA1, CTD-2342I9.1, ANKRD10, CNOT9, LL0XNC01-116E7.4, RP13-39P12.2, TRA2A, TVP23CP1, CCNT1, SRPRB, WTAP, RP11-84C10.1, C9, THUMPD1, RAB33B,
BARD1, PSMB5, RP11-591L14.2, CTC-432M15.3, RP11-642E20.2, NUSAP1, DCLRE1C, C1orf56, RP11-318G8.1, ZNF286A, TPSAB1, EYA3, RDH16, RP11-157K17.5, SAR1A, RAD52, CSNK1A1, NUP107, RP11-320P11.1, OCLN, ADGRG5, KB-1907C4.2, RIMKLB, ARRDC3, GOLGA2P1,
SLC17A3, TECRL, ZNF286B, ZNF10, SET, USP4, MIER1, GBP7, ASB4, KPNA2, MTCO3P9, HIBCH, MORF4L2, TMEM67, TGFBR1, RP11-572P18.1, SRSF6, EEF1AKMT3, CASP2, SLF1, UBE2G1, ADRB3, EFCAB3, METTL21C, CNOT7P2,
SLC5A1, TLK1, DYNAP, NUP35, RGS13, LDHB, CDC25C, RP11-179G8.1, FDFT1, DMTF1, MTPAP, MTND6P18, INO80D, EIF4E, PIAS1, MRPL42, RP11-745A24.3, TRIM59, ZNF660, VDAC3, RP11-365D23.2, LDHAL6CP, RP4-700A9.1, TEX35, XRRA1,
FANCD2, ERO1A, STMN1, BNIP3P17, DDX5, HTRA4, ZNF433, GGNBP1, TMEM236, RPSAP20, ALPK1, RP11-6B19.3, TMPRSS13, KLHL28, HMGB2, BLACE, AC008072.1, RP11-299A16.1, ZNF709, PHIP, ZNF518B, SLC22A25, VMA21, PPP6R3, HECA,
SLC4A9, SLC16A4, EFHC1, RP11-404E12.1, GLYATL1, AL049758.2, EPPIN, DCDC1, ZNF627, THRAP3, FAM76A, PARP15, MTCYBP3, UBR2, LCLAT1, PRKD3, FAM110B, AL356289.1, RP11-325E5.4, RP11-153M7.3, G6PC1, SRSF3, SETD2, PAN3, ZNF420,
NXNL2, CLEC4E, ARF6, BNIP3L, SLC39A9, KCNK17, ZMYM5, RP3-340B19.5, AASS, CTD-2554C21.2, KIF23, FANCL, CCNB2, TMEM209, EIF2S3, TPH2, RP4-635E18.9, MDM4, RP11-290D2.5, RANBP17, ITGB3BP, SREK1, S100PBP, CERS5, RP11-65E22.2,
GPN1, HTN1, PIGA, TAS2R18P, GNAI3, PAPOLG, AJUBA, VCAM1, CATSPER2P1, AKR1B15, RP11-726G1.1, LINS1, ZSCAN5B, APOL4, WEE1, CTC-359D24.3, HTN3, DUX4L51, WHAMMP3, RP11-613C6.4, RP11-224O19.4, CYP4F11, PSMC1P1, PDK1, RP11-537I16.2,
CABP4, AC131263.1, NUDT19, AMD1P4, STIL, TMEM33, ANP32E, DPYSL2, ZNF207, CEP57L1, ACSM2B, ZPBP2, RESF1, DELEC1, CAPZA1, RP11-393I2.2, KRT18P12, ADH4, ORC3, CIP2A, ANKLE1, AQR, PLG, TOR1AIP2, EQTN,
RP11-386I23.1, PDS5B, ZNF684, RPL5P23, CHRM5, TBL1XR1, BCLAF1, RBM6, ZC3H11D, POTEC, KIF18A, CYP4V2, GTF2IP7, MORF4L1, TMPRSS11B, RP11-500M8.7, SSBP2, THAP6, PATE4, TMEM256P2, TIGD1, CPAP, TCAM1P, GTSF1, OSER1
